GO term: diacylglycerol metabolic process
Species: Mus musculus
Database: Gene Ontology annotations
Description: The chemical reactions and pathways involving diacylglycerol, a glyceride in which any two of the R groups (positions not specified) are acyl groups while the remaining R group can be either H or an alkyl group.
Identifier: GO:0046339
Synonyms: diacylglycerol metabolism; diglyceride metabolism
Parent terms: is a acylglycerol metabolic process
Child terms with annotated genes: diacylglycerol biosynthetic process (8); diacylglycerol catabolic process (7)
Aspect: biological process
Evidence codes: IBA biological aspect of ancestor; IDA direct assay; IEA electronic annotation; IMP mutant phenotype; ISO sequence orthology; ISS sequence or structural similarity

Genes annotated directly (14):
- Dgat1 (diacylglycerol O-acyltransferase 1): involved in, IDA PMID:11481335; IEA; ISO
- Dgat2 (diacylglycerol O-acyltransferase 2): involved in, IDA PMID:11481335; IBA; ISO; IEA
- Dgka (diacylglycerol kinase, alpha): involved in, ISS; IBA; IEA; ISO
- Dgkb (diacylglycerol kinase, beta): involved in, ISS; IBA; ISO
- Dgkd (diacylglycerol kinase, delta): acts upstream of or within, ISO | involved in, ISS; IBA; IEA; ISO
- Dgke (diacylglycerol kinase, epsilon): involved in, ISS; IEA; ISO
- Dgkg (diacylglycerol kinase, gamma): involved in, IMP PMID:32033984; IBA; IEA; ISO
- Dgkh (diacylglycerol kinase, eta): acts upstream of or within, ISO | involved in, IDA PMID:27643686; IBA; IEA; ISO
- Dgki (diacylglycerol kinase, iota): involved in, IBA; ISO
- Dgkk (diacylglycerol kinase kappa): involved in, IBA; IEA; ISO
- Dgkq (diacylglycerol kinase, theta): involved in, ISS; IEA; ISO
- Dgkz (diacylglycerol kinase zeta): involved in, IMP PMID:12883552; IBA; ISO
- Gpat4 (glycerol-3-phosphate acyltransferase 4): acts upstream of or within, IMP (occurs in skin) PMID:16436371; IMP (occurs in mammary gland) PMID:16449762
- Pgs1 (phosphatidylglycerophosphate synthase 1): involved in, ISS

Further genes annotated to more specific terms (13):
Aadac, Gpam, Apoa2, Lipe, Plb1, Pla2g15, Pnpla2, Daglb, Dagla, Mogat2, Plce1, Plpp1, Mogat1
